LGALS12
Homo sapiens, Harmonizome dataset Pathway Commons Protein-Protein Interactions

lectin, galactoside-binding, soluble, 12. This gene encodes a member of the galectin superfamily, a group of beta-galactoside-binding proteins with conserved carbohydrate recognition domains. The related mouse protein is a primary regulator of the early stages of adipose tissue development. Alternatively spliced transcript variants encoding different isoforms have been described. [provided by RefSeq, May 2010] (NCBI Entrez Gene Database, 85329)

Link: http://www.ncbi.nlm.nih.gov/gene/85329
Set type: interacting protein
Association: protein-protein associations from low-throughput or high-throughput protein-protein interaction data
Measurement: association by data aggregation

Genes (1):
UBC
